GO term: extrinsic apoptotic signaling pathway via death domain receptors
Species: Gallus gallus
Database: Gene Ontology annotations
Description: The series of molecular signals in which a signal is conveyed from the cell surface to trigger the apoptotic death of a cell. The pathway starts with a ligand binding to a death domain receptor on the cell surface, and ends when the execution phase of apoptosis is triggered.
Identifier: GO:0008625
Synonyms: induction of apoptosis via death receptors
Parent terms: is a extrinsic apoptotic signaling pathway
Child terms with annotated genes: TRAIL-activated apoptotic signaling pathway (6)
Aspect: biological process
Evidence codes: IBA biological aspect of ancestor; IEA electronic annotation

Genes annotated directly (3):
- CASP8AP2 (caspase 8 associated protein 2): involved in, IBA; IEA
- CASP8 (caspase 8): involved in, IBA; IEA
- FASLG (Fas ligand (TNF superfamily, member 6)): involved in, IBA; IEA

Genes annotated directly: involved in, IEA (6):
A0A8V0XAB0 BLOC1S2 DAB2IP FADD FAS NGF

Further genes annotated to more specific terms (4):
- LOC378902 (death domain-containing tumor necrosis factor receptor superfamily member 23)
- TNFRSF10B (tumor necrosis factor receptor superfamily, member 10b)
- TNFSF10 (tumor necrosis factor superfamily member 10)
- TRADD (TNFRSF1A associated via death domain)
